Relations of Homo sapiens C6orf136 in MSigDB transcription factor motif sets, through Pathway Commons

C6orf136 has its expression controlled by AR; ATP12A; ESRRA; ETS2; FOXJ2; MTF1; NRF1; PAX4; POU3F2; RXRB; SP1; ZEB1.